# BARX1 (BARX homeobox 1)

Organism: Homo sapiens
Source: TFLink, small- and large-scale evidence

Targets (1112):
A2ML1, AAAS, AASDH, AATF, ABCA7, ABCC10, ABCF1, ABCF2, ABHD11, ABHD17B, ABHD2, ACLY, ACP6, ACSL1, ACTL6A, ACTN4, ADAMTSL5, ADGRE2, ADIPOR1, ADK, ADM, AFG1L, AGL, AIFM1, AIRIM,
AK2, AKR1A1, ALCAM, ALDH4A1, ALDOA, ALG5, ALKBH2, AMN1, ANAPC15, ANAPC16, ANAPC5, ANGEL1, ANGEL2, ANKHD1, ANKHD1-EIF4EBP3, ANKMY2, ANKRD24, ANKRD27, ANP32A, ANXA2R, AP1M1, AP1M2, AP2B1, AP3B1, AP4M1,
AQR, ARAP1, AREG, ARF6, ARFIP2, ARHGAP11A, ARHGAP19, ARID4B, ARL1, ARL16, ARL4A, ARL6IP1, ARMC8, ARMH1, ARNT, ARPC5L, ARRDC4, ASCC1, ASTE1, ASXL1, ATF2, ATF3, ATF5, ATF7IP, ATG13,
ATG4C, ATL2, ATOSB, ATP5F1A, ATP5F1B, ATP5MC3, ATP5PF, ATP5PO, ATP6V0D1, B3GALNT2, B4GALT3, B9D1, BANP, BCL2L14, BCL6, BLCAP, BLOC1S1, BLOC1S3, BNIP1, BORA, BORCS5, BRF1, BRK1, BRPF1, BSCL2,
BSDC1, BTBD10, BTF3, BTF3L4, BTN2A1, BTN3A1, BUB1B, BUB3, BZW1, BZW2, C11orf71, C12orf60, C14orf119, C15orf40, C17orf100, C18orf32, C19orf38, C5orf15, C6orf52, C9orf43, C9orf85, CACTIN, CAGE1, CALR, CAPZA2,
CARD8, CASZ1, CBX8, CCDC124, CCDC125, CCDC127, CCDC134, CCDC146, CCDC15, CCDC163, CCDC186, CCDC191, CCDC192, CCDC25, CCDC30, CCDC9, CCNL1, CCT3, CCT6A, CD164, CD320, CDC20, CDC26, CDC37, CDC40,
CDC45, CDCA2, CDCA5, CDCA7L, CDCA8, CDH17, CDIPT, CDK12, CDK13, CDK5, CDKL3, CDKN1A, CDKN2C, CDKN3, CENPA, CENPE, CENPF, CENPN, CENPQ, CENPU, CEP120, CEP131, CEP350, CEP41, CEP44,
CEP89, CFAP418, CFAP69, CFLAR, CHD4, CHM, CIPC, CISD3, CIT, CKAP5, CKS1B, CKS2, CLASP1, CLCN3, CLINT1, CLN3, CLPTM1, CLRN3, CMC2, CMSS1, CNEP1R1, CNOT1, CNOT12, COA1, COG3,
COL17A1, COLGALT1, COMMD6, COPG1, COPS5, COX6C, COX7A2L, COXFA4, CPSF2, CRELD1, CRIPAK, CRIPT, CSNK1G1, CSNK2B, CSPP1, CTDSPL2, CYRIB, CYTH2, DCAF12, DCAF15, DCAF7, DCLRE1A, DCP1A, DCP1B, DCPH1,
DCTPP1, DDA1, DDIAS, DDIT4, DDX20, DDX39B, DDX46, DDX59, DEPDC1B, DEPDC4, DERL2, DHX16, DHX34, DHX8, DIAPH1, DLGAP5, DMAP1, DMXL2, DNAH2, DNAJC14, DNAJC19, DNAJC27, DNM1L, DNM2, DNMBP,
DNMT1, DOHH, DOLPP1, DPH5, DPM3, DRC10, DRC3, DTWD1, DUS2, DUS4L, DUSP12, DUT, DXO, E2F6, EDC3, EEPD1, EFCAB5, EFHC1, EFNA3, EFNA4, EGLN2, EHF, EID1, EIF1, EIF2B2,
EIF2B5, EIF3D, EIF3F, EIF4A2, EIF4G2, EIF5A2, EIF6, ELL3, ELOF1, ELP2, EMC10, EME1, EMP1, ENC1, ENSA, EPB41L5, ERAP1, ERCC1, ERH, ERP29, ETFBKMT, EVI5L, EWSR1, EXO1, EXOC6B,
EXOC8, EXOSC8, FAAP24, FADS1, FAM114A2, FAM13B, FAM220A, FAM227B, FAM47E, FAM53C, FANCC, FASTKD5, FAU, FBXL12, FBXL18, FBXL9P, FBXO15, FBXO16, FBXO33, FBXO8, FBXW7, FGFR1OP2, FGFR4, FIBP, FITM2,
FKBP11, FKBP2, FKBPL, FLAD1, FLCN, FLOT1, FOXA3, FOXP2, FRAT1, FUS, FUZ, FXYD5, GAB1, GABPA, GALM, GAR1, GARIN5A, GART, GATAD2A, GCLC, GCN1, GDAP1, GDF9, GEMIN5, GFM1,
GGPS1, GHDC, GIN1, GINS1, GIPC1, GIPR, GIT2, GLRX, GMNN, GNL1, GNS, GON4L, GPANK1, GPATCH2, GPR108, GPR19, GPR63, GRB2, GRHPR, GRK6, GSPT1, GTF2B, GTF2H4, GTF3C2, H2AC11,
H2AC25, H2AX, H2AZ1, H2BC11, H2BC13, H2BC26, H2BC9, H3C1, H4C1, HARBI1, HASPIN, HAUS4, HAUS5, HAX1, HBP1, HBS1L, HDAC5, HDGF, HECTD1, HELQ, HEXA, HGS, HIBCH, HIF1AN, HIRIP3,
HIVEP1, HJURP, HMGB1, HMGB2, HMGCS1, HNRNPAB, HNRNPC, HNRNPL, HNRNPUL2, HNRNPUL2-BSCL2, HSD11B1L, HSD17B4, HSDL2, HSP90B1, HTD2, HTT, HYAL2, HYCC2, IDI1, IER2, IER5, IFNAR1, IFRD2, IFT38, IFT52,
IK, IKZF4, IL4I1, ILF2, ILF3, INCENP, INKA2, INO80C, INO80E, INTS10, INTS13, INTS2, IP6K1, IQGAP3, IRF2BP1, ISOC2, ITFG2, ITGA7, ITGAE, ITGB8, ITPA, ITPRIP, IWS1, JARID2, JPT1,
JUP, KANK1, KANSL3, KAT6B, KAZALD1, KBTBD4, KCNIP2, KCTD21, KCTD7, KCTD9, KDM4B, KDM4C, KDSR, KHDRBS1, KHSRP, KIF18A, KIF3B, KIF9, KIFC1, KITLG, KLHDC10, KLHL18, KLHL20, KLHL26, KPNA2,
KPNA6, KRT8, L3MBTL2, LACTB, LAMA3, LAMP1, LARS2, LBR, LDLR, LEKR1, LENG8, LGALS8, LIMA1, LMAN2L, LMBRD1, LMO7, LRP10, LRP6, LRPPRC, LRR1, LRRC23, LRRC41, LSM4, LTA4H, LZIC,
MAF1, MAGI1, MAN1B1, MAP3K7, MAP3K8, MAP4, MAPK7, MAPKBP1, MARS2, MAVS, MBLAC2, MBOAT7, MBTD1, MCCC1, MCM7, MCTP2, MCTS1, MDM4, MED17, MED18, MED31, MED8, MEMO1, MEST, METTL15,
METTL16, METTL2B, METTL4, MEX3C, MFAP3, MFSD11, MGAT1, MIA2, MICOS13, MIEF2, MINDY2, MIS12, MIS18BP1, MKKS, MLKL, MMAB, MMACHC, MMUT, MOK, MOSPD3, MPLKIP, MPV17L2, MROH8, MRPL1, MRPL13,
MRPL15, MRPL24, MRPL27, MRPL32, MRPL43, MRPL45, MRPL49, MRPL54, MRPS15, MRPS18C, MRTFA, MSL2, MST1, MTARC2, MTBP, MTF2, MTHFD2, MTMR10, MTMR12, MTOR, MTX3, MVB12A, MVK, MXD3, MXI1,
MYCBP2, MYG1, MZF1, MZT1, NAA15, NAPRT, NARS1, NASP, NCAPD3, NCK1, NCOA3, NCOR1, NDC1, NDC80, NDUFA11, NDUFA2, NDUFA3, NDUFA6, NDUFB1, NDUFB3, NDUFC1, NDUFS3, NEK2, NEU1, NFATC2IP,
NFATC4, NFE2L1, NFYA, NGRN, NHLRC2, NHLRC3, NIF3L1, NIT2, NKAPD1, NLK, NMNAT1, NOCT, NOP16, NOSIP, NPTN, NR2C2, NR6A1, NT5C3A, NUBP2, NUCKS1, NUCLEOLIN, NUF2, NUP62, NUP88, NUP93,
NXN, OARD1, OASL, OAZ2, ODAD4, OGA, OPA3, ORC2, ORMDL1, OS9, OSBPL10, OSBPL11, OSCAR, OSTC, OXSR1, PABIR1, PABPN1, PAK4, PARK7, PARL, PBX3, PCBP1, PCGF1, PCK2, PCLAF,
PCM1, PCSK9, PDCD4, PDE11A, PDE12, PDE4A, PET100, PEX12, PEX5, PFKM, PGS1, PHF20, PHF23, PHRF1, PIF1, PIGF, PIGM, PIGN, PIGO, PIH1D2, PIK3R3, PISD, PITRM1, PKIA, PLAC8,
PLK1, PLK2, PLK3, PLSCR4, PMEL, PMF1, PMS1, PNRC2, POC1A, POC5, POLE3, POLG, POLM, POLR1G, POLR2A, POLR2H, POLR2M, POLR3A, POLR3D, POLR3G, POMP, POP1, PPIL2, PPIL3, PPIP5K2,
PPOX, PPP1R13L, PPP1R15A, PPP1R37, PPP1R3F, PPP2CA, PPP3CA, PPP4R3B, PPP6R1, PRCC, PRCP, PRDX1, PRH1, PRKACA, PRKAG1, PRKCI, PRKRIP1, PROSER1, PRPF31, PRPF4, PRR15L, PRR3, PRR4, PRRG2, PSMA2,
PSMA4, PSMB1, PSMB10, PSMC3, PSMC3IP, PSMD3, PSMD4, PSMD7, PSMD8, PSME2, PSORS1C1, PSPH, PTPRK, PUS1, PWWP2A, QNG1, QPCTL, QRICH1, QTRT2, R3HDM2, RAB11B, RAB3A, RAB4B, RAB5B, RAB5IF,
RABGAP1L, RABIF, RAD51AP2, RAD52, RAPGEF6, RBAK, RBAK-RBAKDN, RBFA, RBM15, RBM27, RBM6, RBM7, RBMS2, RBPJ, RELCH, RFC3, RFX1, RGL2, RGS16, RGS5, RGS9BP, RHBDD3, RIC8B, RIDA, RIOK1,
RMND1, RNF123, RNF139, RNF181, RNF31, RNGTT, RNH1, RNPEP, RNPS1, RPAIN, RPAP3, RPL10, RPL13A, RPL22L1, RPL23, RPL27, RPL30, RPL35, RPL36, RPL5, RPN2, RPP14, RPRD2, RPS25, RPS29,
RPS3, RPS6, RPS8, RPUSD3, RPUSD4, RRM2, RRP15, RSBN1, RSL24D1, RSPH1, RSRC1, RSU1, RTN4, RTRAF, RUVBL1, RWDD1, S100A11, S100PBP, SACK1D, SAE1, SAMD4B, SAR1A, SBNO1, SCAF1, SCAMP1,
SCAMP2, SCP2, SCYL2, SCYL3, SDE2, SDHA, SECISBP2L, SEH1L, SENP1, SERP1, SETD1A, SETD5, SFSWAP, SGF29, SGO1, SH2B3, SH2D3C, SH3RF2, SHARPIN, SHC1, SHC4, SIKE1, SIN3A, SIRAL1, SIRT4,
SIRT6, SLC11A2, SLC16A1, SLC25A42, SLC26A2, SLC27A5, SLC2A1, SLC30A5, SLC30A9, SLC37A1, SLC39A6, SLC39A9, SLC4A2, SLC50A1, SLC52A3, SLX4IP, SMAD7, SMARCAD1, SMC3, SMG5, SMG9, SMIM31, SNAP23, SNAPC5, SND1,
SNRNP35, SNRPD2, SON, SP1, SP2, SP4, SPAG5, SPAG7, SPATA17, SPC25, SPECC1, SPNS1, SPRED2, SPRTN, SPRY4, SPRYD4, SPSB3, SPTLC2, SRP54, SRRM2, SRRT, SRSF2, SSBP1, ST13, ST3GAL4,
STARD10, STARD4, STARD5, STIM2, STK35, STX12, STX3, STYX, SUB1, SUCLG1, SUGCT, SUN1, SUPT16H, SYMPK, SYNCRIP, SYNGR4, SYVN1, SZT2, TAB1, TAF10, TAF12, TAF15, TAGLN2, TAMM41, TANC1,
TAOK3, TARDBP, TARS1, TAS2R14, TAX1BP1, TBP, TBX3, TCP11L2, TDRKH, TEDC1, TEF, TEX2, TFPT, TGDS, THAP2, THAP7, THBS4, THRAP3, TIAL1, TICRR, TIMM10B, TIMM21, TIMM22, TIMM50, TIPARP,
TIPRL, TJP3, TMA16, TMED1, TMED2, TMED4, TMEM102, TMEM106C, TMEM116, TMEM126A, TMEM134, TMEM143, TMEM160, TMEM165, TMEM170A, TMEM18, TMEM192, TMEM208, TMEM218, TMEM39B, TMEM53, TMEM79, TMEM87B, TMT1B, TMUB2,
TMX4, TNFSF9, TNPO3, TOM1L2, TOMM22, TOMM40L, TOP2A, TPCN1, TPK1, TPX2, TRA2A, TRAPPC4, TRAPPC6A, TRAPPC9, TRIM37, TRIP10, TSACC, TSEN34, TSPAN31, TSPAN8, TSSC4, TTC9C, TTLL13, TUBA1B, TUBA1C,
TUBGCP6, TUFT1, TULP3, TUT7, TWNK, TXK, TXN2, TXNDC12, TXNL4A, TYK2, TYW1B, UBALD2, UBE2B, UBE2C, UBE2D3, UBE2H, UBE2Z, UBL3, UBL5, UBN2, UBOX5, UBP1, UBXN7, UFD1, UGP2,
UGT2B7, UNC13D, UNC45A, UPP1, UQCRH, UQCRQ, USP30, USP35, USP36, USP53, USPL1, UTP18, UTP3, UVSSA, VAMP1, VAPA, VARS2, VCL, VMAC, VPS18, VPS26B, VPS39, VPS4B, VTI1A, WASF1,
WASF2, WBP11, WDCP, WDR37, WDR43, WDR55, WDR5B, WDR74, WHR1, WWP1, WWP2, XAB2, XPNPEP3, XPO1, XPOT, XRCC2, YARS1, YEATS4, YWHAQ, ZBTB22, ZBTB3, ZBTB35, ZBTB40, ZBTB41, ZBTB45,
ZC3H4, ZDHHC12, ZDHHC17, ZDHHC5, ZDHHC6, ZFC3H1, ZFPL1, ZFYVE27, ZHX1, ZHX1-C8orf76, ZNF106, ZNF181, ZNF184, ZNF2, ZNF398, ZNF444, ZNF446, ZNF48, ZNF484, ZNF514, ZNF57, ZNF584, ZNF627, ZNF672, ZNF684,
ZNF709, ZNF747, ZNF770, ZNF775, ZNF785, ZNF786, ZNF823, ZNF860, ZNRD2, ZSCAN20, ZSWIM4, ZWINT
